# nutrient utilization: decreased

Organism: Saccharomyces cerevisiae S288C
Source: Saccharomyces Genome Database phenotype annotations

The ability to utilize specified substances as nutrients.

Genes whose perturbation gives this phenotype (5):
- NRT1 (nicotinamide riboside transporter): null, classical genetics PMID:18258590
- SLM3 (tRNA-5-taurinomethyluridine 2-sulfurtransferase): null, classical genetics, slow growth on glycerol PMID:15944150
- CHO2 (phosphatidylethanolamine N-methyltransferase): null, classical genetics, synthetic medium lacking choline, slow growth in the absence of choline PMID:2684666; null, classical genetics, synthetic medium lacking phospholipid precursors, slow growth; growth defect is rescued by addition of 1 mM monomethylethanolamine (MME) PMID:3066687; unspecified, classical genetics, synthetic medium lacking phospholipid precursors, slow growth; growth defect is rescued by addition of 1 mM monomethylethanolamine (MME) PMID:3066687
- HXK1 (hexokinase 1): overexpression, classical genetics, reduced fructose consumption less than glucose consumption PMID:17955190
- OPI3 (bifunctional phosphatidyl-N-methylethanolamine N-methyltransferase/phosphatidyl-N-dimethylethanolamine N-methyltransferase): null, classical genetics, synthetic medium lacking choline, slow growth in the absence of choline PMID:2684666

Further genes annotated to more specific terms (66):
CSA1, HFM1, ISA1, BUD28, RPL21A, MRE11, HFA1, YDR433W, YDR015C, UBP14, PDX1, ILM1, PHO85, FUR4, BUD32, REG1, NFU1, IPK1, PDB1, TSA1, CPA2, ELF1, IDH2, UBA3, IRA2,
SHM2, RPS9B, HTD2, RAD6, MCK1, FAA1, HOF1, TAF14, UBR1, LAT1, GCV3, GND1, RAD23, ELO3, THP1, SHP1, YJL175W, LPD1, FCY1, BUD16, ETR1, MET13, MCT1, PRD1, YDR157W,
BEM4, GCV2, AIM22, SPO21, ASM4, DAL81, NPL3, ISA2, MGR2, OAR1, YDR290W, RPN4, STP2, CSF1, BYE1, FCY21

Child terms with annotated genes: nutrient utilization: decreased (His-Leu) (57); nutrient utilization: decreased (N(4)-acetylcytosine) (5); nutrient utilization: decreased (methionine) (1); nutrient utilization: decreased (arginine) (1); nutrient utilization: decreased (glutamate(1-)) (1); nutrient utilization: decreased (tetradecanoic acid) (1)
